# Peripheral vitreous opacities

Organism: Homo sapiens
Source: Human Phenotype Ontology gene annotations

Genes with this phenotype in their diseases (1):
- NDP (norrin cystine knot growth factor NDP): exudative vitreoretinopathy 2, X-linked (OMIM:305390)

Identifier: HP:0007710
Parent terms: is a Abnormal vitreous humor morphology
